# eukaryotic elongation factor-2 kinase activator activity

Organism: Rattus norvegicus
Source: Gene Ontology annotations
Aspect: molecular function
Evidence codes: NAS non-traceable author statement

Binds to and increases the activity of the enzyme eukaryotic elongation factor-2 kinase.

Genes annotated directly (1):
- Prkaa1 (protein kinase AMP-activated catalytic subunit alpha 1): enables, NAS PMID:12194824

Identifier: GO:0042557
Synonyms: eEF-2 kinase activator
Parent terms: is a eukaryotic elongation factor-2 kinase regulator activity; is a protein serine/threonine kinase activator activity
